Transcription factor: Bcl6 (B cell leukemia/lymphoma 6) (part 2 of 2)
Species: Mus musculus
Database: TFLink, small- and large-scale evidence

Targets, continued:
Gtf2a2, Phykpl, Krt4, Pfn4, Cblb, Smad3, Zbed4, Washc1, Wbp4, Lpcat3, Ugcg, Anpep, Enc1, Pik3ap1, Dazap1, Cbx8, C3, Pagr1a, Ccdc62, Tbc1d5, Rnf144a, Psma5, Asf1a, Tsc1, Herc6,
Rhot2, N4bp2, Gm13547, Rnf111, Ndnf, Cmbl, Cd300lf, Abcc4, Zfp106, Dclre1a, Efna1, Krtap5-3, Oasl1, Mroh7, Col28a1, Commd8, Slc26a6, Arhgef1, Ace2, Nup43, Ado, Mia2, Lrch3, Ephx1, Slmap,
Apom, Pusl1, Gm26920, Ntpcr, Itpripl1, Mup11, Vsig8, Gm42715, Csnk1d, Rpap1, Amer2, Msantd2, Pnpla8, Ltbr, Tmem184a, Sp3, Pex5, Zbtb39, Arpp21, Chst3, Mup18, Gbp5, Wfdc10, Gabarap, Ranbp3,
Bahcc1, Dock3, Gls2, Zfyve26, Psmc3ip, Adora3, Ptpn6, Mrs2, Dynll2, 3110070M22Rik, Dock10, Olig1, Ubl3, Tmem33, Myd88, Garin4, Ftl1, Acot1, Camsap3, Pacrg, Sh3pxd2a, Rspry1, Defb5, Vegfb, Scp2,
Zranb2, Lig4, Tm4sf4, Smpd5, Cox20, Nek1, Gm37240, Sfxn2, Dll3, Psmd8, B230217C12Rik, Eif4e, Adsl, Crp, Cyp4f17, Sart3, Acox2, Or1x2, Nat10, Ifih1, Tcf21, Slfn4, Chmp1a, Ntm, Dhcr24,
Fxyd1, Anxa3, Npm3, 9130230L23Rik, Erbin, Atxn7l1, Rarb, Rala, Saxo5, Chrm3, Zfp574, Rnf216, Fbxl3, Zfp503, Tns2, Tmem120a, Dnajc25, Rbm11, Trim6, Setd3, Serpina3n, Tnfaip8l3, Gabra1, Ambp, Fbxw21,
Acsl1, Mpc1, Nck2, Igf1, Mrpl13, Vegfa, Npepl1, Cggbp1, Ryk, Tbc1d2, Gprc5c, Foxo3, Cpeb4, Zfp180, Trpm7, Stxbp3, Nat8f3, Stab2, Bcan, Mtnd2, Tyw1, Uqcc6, Nolc1, Ralgps2, Gramd1c,
Micall1, Gcat, Dlx4, Txnrd1, Ccdc89, Acadl, Tmem266, Cd59a, Rnf41, Ncaph, Ank3, Aicda, Mpv17l, Hps6, Srgap3, Dnajb13, Gne, Rp9, Plscr5, Slc7a7, Ptprf, Tedc2, Gm8369, Or2a52, Cyhr1,
Nup133, Atpaf2, Zyg11b, Kcnf1, Ppp1r9a, Sema4g, Agrp, Fam162a, Hsp90aa1, Rab11a, Rapgefl1, Mfap1a, Pdzrn3, Cyp2c38, Nabp2, Gaa, Ddx39b, Sox13, Mylk3, Copz1, Dram2, Dcc, Pdf, Tubb6, Tyro3,
Cmah, Fcgrt, Cyp2d40, Cdc42ep5, Ppargc1a, Gdf9, Xdh, Stap2, Hnrnpu, Xrcc2, Tmem243, Rita1, Siah1a, Rab6b, Rabgap1l, Rdh13, Slc25a10, Tgm1, Rbm42, Gins4, Jun, Rere, Chd1, Nedd1, Prok1,
Ppp1r21, Gna12, Fnbp4, Seh1l, 4930513O06Rik, Hamp, Slc38a7, Proser3, Hnrnpl, Hspbap1, Sfswap, Rps27l, Sh3kbp1, P2ry12, Snrpd2, Nup54, Itgb5, Carm1, Nr2c2, Espn, Chd1l, Dkc1, Col6a2, Spmip7, Acad9,
Upb1, H2ax, Elmo2, Rab40c, Dyrk4, Setd2, Rfx4, Eif2d, Pgrmc2, Tie1, Samd9l, Rpl36, Smim31, Acat3, Rab7b, Trf, Naalad2, Gabpb1, Sbk1, Il7, Esyt2, Cfap298, Sec24c, Cops6, Dcaf12,
Lnx1, BC024978, Naf1, Agtrap, Cndp1, H2-M9, Amy1, Serpina7, Llgl2, Mybpc1, Nrip1, Chsy1, Prkacb, Hint3, Ubxn6, Mpzl2, Grk6, Apmap, Mgst1, Igf2, Erich2, Sox12, 6430548M08Rik, Idi1, Kctd13,
Acsm3, Tmem260, Rab43, Cnot1, St3gal2, Prelid2, Tmem11, Smap1, Ercc1, Rac1, Erap1, Ambra1, Umad1, Nr2c1, Htra1, Nup93, Rusc2, Prpf8, Pde9a, Snrpc, Mideas, Sephs1, Mbl1, Smarcad1, Pex16,
Ddx54, Gpld1, Hadha, Fsip1, Ifrd2, Slc9c1, Rcc2, Gimap7, Snapin, Txndc12, Mrtfb, Stx8, Nsun6, Gtf2h3, Tle3, Sntb2, Pigo, Cd6, Kdm5c, Lrrc39, Ndufb9, Pdzd7, Zfp24, Spindoc, Ahsa2,
Cstf1, Npm2, Ccdc59, Fpgs, Nr1i3, Mn1, Hexim1, Camk2b, Nlrc4, Rhobtb1, S1pr5, Vav3, Filip1l, Or8u10, Tada1, Marcksl1, Cemip2, Phc2, Rbpj, Gadd45b, Naprt, Ppp1r15b, Iqcf4, Zhx2, Bcar3,
St3gal3, Lcat, Rap1gap, Isg15, Faap20, Ces1c, Plekha4, Jmy, Zmynd8, Syngr4, Insyn2b, Samd8, Rpl37, B2m, Mpzl1, Fkbp11, Mpped2, Aldh1l1, Actr3, Trbv1, Hsd3b5, Slc11a2, Snapc5, Pnisr, Elavl4,
Bcl7a, Cnppd1, Esam, Gabpa, N4bp2l1, Eef2, Scamp2, Gatd3a, Stum, Mx2, Myo1c, Fam43a, Slc25a25, Fdft1, Zeb2, Tab2, Ptpn9, Peds1, Rpf1, Srebf1, Lrpprc, Plg, Nrxn3, Ing1, Serinc1,
Hap1, Ermp1, Uba7, Kdm5b, Pum3, Susd1, Cnn3, Cnga3, Atg5, A930004D18Rik, Ptprm, Dab2, Cacfd1, Pygo2, Usp22, Smad1, Qpctl, 4933428G20Rik, Arid1b, Syngr1, Pfkp, Arrdc4, Zfp280d, Sh3yl1, Pnkp,
Lin52, Foxa3, Rpl6, Stx2, Rps2, Ormdl1, Rnps1, Serf2, Clcn6, Sfi1, Rnf150, Alb, Apol7a, Tmx1, Pet100, Sec16b, Nup214, Tars2, Prkcb, Bend3, Slc7a2, Gk5, Srrm3, Iqch, Tox2,
Mgat5, Cog8, Dync1h1, Cask, Pik3r2, Or6p1, Zfp395, Rnf141, Gm16253, Commd1, Trp53, Abcg2, Zrsr2-ps1, Zfp467, Ugdh, Chchd10, Psmc3, Prkar1b, Zpr1, Or6b2b, Chn2, Lman1, Slc24a3, Abca17, C6,
Prkra, Igsf5, Gatb, Thsd7a, Irak1bp1, Eif4g3, Chrdl2, Tet2, Igf2bp2, Bet1l, Ltb, Vwa8, Paqr9, Slc2a5, Ctse, Gli3, Map2k3, Gapdh, Tmem229b, Pik3r6, Srr, Coq8a, Xpc, Nckap5, Tcof1,
Slc15a3, Zfp715, Mtco2, Irf9, Rom1, Kif13a, Stard13, Slc25a34, Stx1a, Anapc16, Gm9996, Ywhaq, Rmdn3, Gapvd1, Mgl2, Zfp809, Exo1, Abcc2, Ttc24, Tubb1, Timeless, Gm10719, Plpp5, Slc27a5, Slc18b1,
Capn7, Ech1, Slc29a1, Psmb9, 4930553M12Rik, Brf1, Tmem268, Samd1, Slc39a10, Snx29, Irf8, Dlst, Sox6, Rnf128, Nfkb2, Mamdc4, Eci2, Map3k21, Cavin2, Fkbp5, D5Ertd579e, Slc22a4, Anxa1, Galnt1, Drp2,
Slc25a3, Phf20l1, Zfp280c, Arnt, Slc34a2, Lmnb1, Pcbp4, Tanc1, Mta3, Krt9, Pphln1, Trappc8, Prkar1a, Stra6l, Agbl5, Ccdc80, Tbc1d9b, Vma21, Ifitm2, Pink1, Cluh, Ccdc163, Glrx2, Asic5, Iscu,
Tent4b, Bmal1, F2, Galt, Gabbr2, Itm2b, Gm37988, Rexo5, Il13ra1, Taf13, Crat, Vgf, Cnot6l, Rpl15, Acacb, Rnaseh2a, Ifrd1, Bub3, Srpra, Gm10722, Ptp4a3, Dnajb4, Rarres2, Tafa3, St7,
Ttc19, Top1, Usp46, Mup14, Ubtd2, 4930519P11Rik, Dennd5b, Ash2l, Pjvk, Sntb1, Gpd1l, Atxn7l3, Gfra1, Serpinc1, Tgtp1, Sorcs1, Polr3gl, Rmp64, Nudt15, Cpox, Actl9, Nr1i2, Snrnp25, Pcnx2, Pik3cb,
Irf2bp1, Nubp1, Ung, Zfp598, Ikbip, Sh2d6, Zfp958, Mrps12, Rassf7, Csrp3, Tiam2, Pex10, Ube2i, Uqcc4, Acnat2, Sec11c, Crtc2, Tlk1, Slc6a12, Tnfaip3, Csf2, Cmtr1, Slc4a2, Mtfr2, Insr,
Cyp7a1, Oxnad1, Or8j3c, Wdr26, Acmsd, Nnt, Mtus1, Aacs, U2surp, Dennd11, Cep112, Ccdc159, Gtf2ird1, Mmadhc, Ahctf1, Simc1, Pde4dip, Pacsin3, Prodh, Zfc3h1, Anapc15, Ythdc1, Dixdc1, Mfsd11, Cbx1,
Mto1, Myc, Ncoa4, Tnni3k, Col22a1, Epb41l1, Uqcrc1, Capza1, Traf5, Cmtm8, Ercc6l2, Gnas, Mmp11, Ripor2, Lrba, Impdh2, Dhdds, Gm10717, Tpm3, Pate2, Fam110a, Ttc41, Actb, Csnk2b, Wnk1,
Psen2, Cers5, Dhodh, Srf, Clp1, Pgbd5, Spryd4, Sec14l4, Riok2, Ppp3ca, Nectin4, Gramd4, Parp8, Gm10715, Zc3h3, Kcnmb3, Copa, Afm, Slc6a4, Lmo7, Gm10642, Pank2, Gtpbp6, Nopchap1, Nsmaf,
Jakmip3, Dnah11, Apoc4, Hbs1l, Sh2b1, Wdr25, Akr1a1, Tfip11, Arhgef15, Hs3st3b1, Fam131b, Dock8, Katnal1, Zfp68, Kctd12, Calm1, Gm17535, Slc16a1, Alkbh4, Acsl3, Ppip5k2, Tec, Ugt2b5, Eef2kmt, Clip1,
Cfap54, Tm6sf2, Tgm6, Naa38, Dcun1d5, Ccdc57, Nqo1, Ciz1, Traf4, Cxcl1, Thoc3, Septin2, Tmem94, Muc3a, Pogk, Samd5, Hdc, E130114P18Rik, Errfi1, Zfand3, Fzd5, Bag1, Irak1, Irf6, Chrm1,
Ipmk, Phtf2, Flot1, Anapc10, Ndufc2, Sfxn3, Palm, Zfp800, Tmem161a, Grk3, Igfbp1, Vps13d, Apbb2, Cenpa, Slc35f1, Ddr2, Tpm4, Nt5m, Palmd, Avl9, Fbxl19, Kctd10, Ttr, Tat, Lrp6,
Prr5l, Mapre3, Cdkn2b, Rassf1, Tspan9, Ywhah, Brms1, Med13l, Ppig, Ppp2r1b, Rdh1, Trim46, Pdzk1, Ap5s1, Echdc1, Tmub2, Slco1b2, Rps4x, Uqcrc2, Ap1m1, Ppp1r10, Arhgap18, Nbr1, Magohb, Rlf,
Serpina6, Prune1, Isoc2a, Myb, Echs1, Dctpp1, Nat8f5, Tns1, Ttc36, Tnfsf12, Immp1l, Rwdd4a, Abhd15, Trgv3, Wdr46, Kpna1, Ttc33, Nisch, Ppp1r13b, Lzic, Coq8b, Nrxn1, Dmd, Spdl1, Atxn2l,
Lgr5, Pfn1, Tada2a, Rtl5, Hnrnpd, Cys1, Slc16a6, Pkn3, Ranbp3l, Abcb8, Zfp607a, Mix23, Fxr1, Cenpi, Gata3, Chordc1, Cfap69, Dlgap3, Acadsb, Lurap1l, Slc25a45, Ivns1abp, Pxdn, Pmp22, Dio1,
Mtnd4l, Gadd45a, Acp1, Fmr1, Adam11, Pgd, Onecut1, Tmem231, Tmem50a, Cyp4a14, Arl5b, Adgrl1, Apoa5, Tpt1, Mad1l1, Ginm1, Rims3, Cebpg, Zmpste24, Mpp1, Slc25a51, Ifi214, Vps72, Eif4g2, Trappc10,
Saa1, Cfhr4, Dctn4, Nr4a2, Dnai3, 1700109H08Rik, Lrrc8d, Tulp4, Ppp2r2d, Pgrmc1, Rfx2, Brca1, Cfap97, Micu3, Chdh, Pou6f1, Crybg3, Metrnl, Kif20a, Fdx2, Tti2, Ifngr2, Tef, Chmp4b, Nob1,
Cyp3a25, Rasa1, Thrb, Mmp16, Mvd, Bhlhe40, Zfp74, Rbm25, Prickle1, Cyp2j5, Ttf1, Inmt, Serpinf2, Slc22a15, Lmtk2, Lif, Esrra, Mtch1, Tex22, Dus2, Klhl3, Ralb, Fbxo32, Marco, Prob1,
Rab30, Pdgfra, Mup21, Poc1b, Itgal, Dux, Zfr, Trappc2, Ube2e3, Maskbp3, Gimap9, N4bp2l2, Mertk, Hoxa7, Fhip1b, Ankrd22, Gtf2i, Eepd1, Gm20547, Abcb4, Pigu, Lmbrd1, Gsap, Mxd4, Arid2,
Birc6, Raf1, Poglut2, A1bg, Eif6, Hectd3, Ptgfr, Afg3l1, Dop1a, Gm527, Gtf2b, Atp5mj, Gid4, Tbcel, Vmn1r52, Twnk, Pik3ip1, Drd3, Nfatc3, Dennd4b, Wipi2, Ly6g, Sh2d4b, Mcm10, Gfm2,
Stk11ip, Zbtb40, Cenpv, Vps36, Msrb3, Nr6a1, Elmod2, Lhx1, Vps51, Kcmf1, Hs6st1, Rbm17, BC049762, Strbp, Nsmce3, Fam53b, Uspl1, Edem1, Flvcr1, Nek4, Snta1, E2f2, Focad, Adamts20, Dhx9,
Mrpl2, Ptk2, Art3, Myh9, Ier2, Net1, Zyx, Lrrc72, Gtf2a1, Nck1, Tmcc1, Cfp, Clasp1, Zc3h13, Phpt1, Wnt8b, Commd1b, Gm37389, Aldh8a1, Or6aa1, Cabp1, Ddt, Sytl1, Prx, Rap2a,
C4b, Rsl1, Sema3a, Spin2c, Map3k5, Zc3h12c, Duxf3, Proz, Abhd3, Clptm1l, Ninl, Lrrc8b, Mospd3, Wscd1, Zim1, Fer1l5, Togaram1, Rbm33, Gdf6, Hagh, Glt28d2, Zfp444, Osbpl1a, Rnf183, C8g,
Miga2, Scoc, Serpina1b, Hsd17b14, Map3k14, Fcor, Or4a66, Col19a1, Klhl28, Nav1, Spsb1, Fer1l4, Ccnl1, Rtkn, Acsbg2, Znfx1, Ten1, Egf, Pcmtd2, Tmem201, Preb, Tmem59, Ttc34, H2-K1, Hacd3,
Asap1, Smok2a, Larp1, Phlpp1, Irf2bpl, Cntfr, Serpina1d, Zscan2, Ank, Kif18a, Zfp101, Gm12689, Mitd1, Limd1, Rhoq, Zkscan14, Uba5, Zfand5, Zfp871, Gcn1, Col24a1, Sh2b3, Sec63, Stam, Mmp21,
Slx4, Pold2, Ccdc50, Ptpn21, Hnrnpf, Misp3, Porcn, Ndufb2, Orm1, Hdhd2, Gnb1, Coq2, Zscan21, Rnf4, Serpini1, Ssh3, Prdm1, Dgkz, Frmd4a, Il6ra, Ccdc121, Fbxo38, Jagn1, Edrf1, Zmym5,
Ttpa, Il33, Syt7, Naa80, Nemp2, Slc25a19, Manba, Pm20d1, Taok2, Tgfbr1, Ddx56, Inhbc, Abhd5, Cinp, Pip5k1c, Acin1, Srrt, Get4, Mettl13, Rnf220, Gpr137, Phf7, Cbarp, Plekhh3, Creld1,
C2cd5, Cited2, Pinx1, Slamf7, Cog6, Guca1a, Aifm2, Cdh23, Wdr13, Dsc2, Nktr, Rps6kc1, Mmut, Mrpl43, Or6c38, Zbtb10, Rpp38, Wdr76, Hoxd3, Gm28845, Ufd1, Pthlh, Cdh4, Hcn1, Dnajc16,
Pdlim5, Mdga1, Wdpcp, Gbp7, Crybb3, Spsb3, Emc10, Ralgds, Huwe1, Sigmar1, Wsb2, Lrrc20, Sox5, Eif4a1, Snap47, Katnbl1, Gpt, Wdr91, Rsrc2, Sys1, Lonrf3, Obox6, Herpud1, Gprasp3, Colgalt1,
Ssh2, Myo9b, Rpl35, Pycr2, Elmod3, Adamts12, Igfbp2, Eif3f, Haus5, Cd151, Bok, Large2, Or6c69b, Tagap, Cyb5a, Tomt, Maob, Pcnx3, Endov, Or5ac20, Adh1, Pdcd2, Fam50b, Mical2, Cxcl10,
Slc22a26, Trim30d, Pxk, Apoh, Caprin1, Syap1, Cpt1a, Sdk2, Sec24b, Actg2, Zfp819, Arg1, Ces1e, Dcun1d4, Asph, Ccp110, Zfp568, Sema3f, Map7d1, Klhl2, Sppl3, F5, Agpat1, Pcyt1a, St6gal1,
Rbp7, Podnl1, Tbl1xr1, Prkn, A630076J17Rik, Pygl, Hrg, Cd302, Hsf4, Stau1, BC024139, Pqbp1, Hmgb1, Arid5a, Ugt3a1, Ptges, Atp11b, Zfp950, Homez, Sh3tc1, Tmem125, Aurka, Ubtfl1, Zc3h14, Insc,
Etv1, Pex6, Kcne1, Cyp2c70, Phb2, C2, Arf6, Mtarc1, Bcl2l11, Alg11, Riox2, Cd81, Yipf2, Mpeg1, Ncdn, Traf2, Stkld1, Vapa, Rsbn1l, Bdh2, Gata4, Akap8, Retreg1, Sgpl1, Tmem135,
Rai1, Relch, Pi4k2a, Nfe2l1, Rybp, Cpb2, Zkscan4, Prickle3, Cox8a, Socs2, Sbno1, Arl1, Ccr6, Tle5, Tph1, Gstp3, Zfhx2, Glmp, Fbxo31, Hibch, Pdpk1, Ubac2, Pdk1, Agt, Dyrk1a,
Gpx1, Mtif2, Tmie, Prdm9, Meis2, Tspan5, Heatr3, Rpl3, Dcakd, Il11ra1, Usp43, Gm11149, Banp, Kcnk5, Cib1, Rad54l2, Pgap1, Garem1, Adra2b, Top2b, Pvr, Acp5, Hes6, Leap2, Ctr9,
Irgm2, Crym, Golga5, Fosl2, Slc35a5, Dusp13, Fgf9, F11, Telo2, Zdhhc4, Dcbld2, Psmd3, Slc17a2, Treh, Keg1, Kat2b, Gdf15, Zfyve16, Brd4, Dnm3, Ppp4r1, Tgfb3, Asxl1, Slc16a11, Fan1,
Pls3, Rimbp2, Or1i2, Timm17a, Atf4, Iffo2, Rsad1, Or8g30, Nrbf2, Gm11168, Mrpl55, Rmnd5a, Acadm, Casp8, Slc25a5, Cyb561a3, Nfyb, Rrp9, Ercc4, Wdr83, Ndrg2, Hal, Traj41, Frmd4b, Wasf2,
Mmachc, Coq4, Pcsk4, Usp49, Mipol1, Kng1, Triobp, Ap2m1, Ston2, Septin10, Brd10, Rb1cc1, Ttll7, Gm10549, Paqr7, Faf1, Sipa1l3, Or5d45, Nr1d1, Lrrc28, Ubn2, Mycbp, Gm7008, Prrx1, Cdc27,
Nkd1, Nr5a2, Mis18bp1, Zfp3, Necab1, Ppp1r15a, Tnfrsf14, Angptl3, Arap1, Gm11992, Atp5f1b, Spidr, Mrpl30, Wdcp, Gstt3, Bod1, Uros, Nkpd1, Pnpla7, Ptms, Mesp2, Sbf2, Tnfrsf1b, Ndrg3, Tnfaip2,
Liat1, Fggy, Rab11fip4, Lrp3, Arhgef10, Kif21a, Flywch2, Rnf103, Sult3a2, Spice1, Psme1, Tollip, Bri3, Kcnab1, Cfap45, Gk, Them4, Btf3, Ppil4, Gm11060, Tmbim7, Hscb, Pagr1b, Acvr1b, Cmip,
Or4d10b, Carhsp1, Mindy4, Pias2, Bmal2, Sh3d19, Snx33, Bmp8b, Eif4ebp3, Gas2, Prkdc, Rplp2, Otulin, Il15ra, Rps5, Kank1, Rasgrf2, Nhsl1, Odad4, Enkur, Rab11fip5, Zkscan6, Rab17, Rpap3, Gramd2b,
Derpc, Azin1, Cyp2c68, Txnrd2, Orm2, Ints5, Dr1, Prkd3, Cnot4, Timd2, Tnks2, Or10h5, Mmp14, Angptl1, Lpin2, Pdia4, Cxcr1, Socs3, Agxt, Prkd2, Vamp8, Uckl1, Stx4a, Nos1ap, Apex2,
Cep295, Iqcf6, Zfp513, Gria1, Srbd1, Ehd1, Mapk1, Eif2ak4, Ptch2, Polr2m, Rogdi, Rplp0, Rgl3, Tcn2, Wdtc1, Itgb4, Chmp7, Ddx49, Abcd1, Nmt2, Cfap126, Pms1, Ltb4r2, Pla2g6, Nlgn1,
Manbal, Calm2, Slc23a2, Ldlrap1, Guf1, Smco1, Gale, AI987944, Fxr2, Itgb3, Fabp1, Gm10762, Mthfd2, Senp5, Spef1l, Tpcn2, Wdfy1, Ak3, Slc37a3, Tmem116, Plpp1, Smyd4, Chd8, Mmgt2, Gimap4,
Ero1a, Snx3, Neurl2, Inpp5d, Efna3, Pacrgl, Pum1, Tmem161b, Slc15a5, Xrcc3, Gphn, Rdh16f2, Stat5a, Paip1, Adam32, Vcf1, Spg7, Yaf2, Ca8, Zkscan1, Qars1, Churc1, Sdr42e1, Smtn, Lmntd2,
Nrg4, Kat6b, Adprhl1, Kctd8, Sycp2l, Lrig1, Agap1, Tmprss2, Igtp, Naa60, Furin, Clec2i, Prmt6, Usp4, Atrx, Dclk2, Zcchc8, Thap4, Oaz1, Pglyrp2, Cuedc1, Gsta3, Ahsg, Dld, Ankrd13d,
Spin4, Pym1, Cyp2c29, Scg5, Gabarapl2, Rpl24, Mrps14, Utp3, Ctu2, Ppp6r1, Ctnnd1, Nup107, Zbtb48, Rnf149, Rxrg, Metap2, Tmem80, H4c1, Qser1, Ubxn2a, Xpo7, Il4ra, Selenop, Aspm, Spcs1,
Polr2a, Cers3, Ep300, Trmt5, Qdpr, Calhm2, Nadk2, Iba57, Schip1, Fmo4, Rbms1, Por, B4galt1, Upp2, Fuca1, Cspg5, Zbp1, Plk3, Zfp429, Ltbp2, Rpa1, Mtrf1l, Etl4, Slc12a2, Gm12185,
Hpn, Rhog, Nod1, Cpeb2, Tmbim6, Cacul1, Sat2, Prkaca, Haao, Chd9, Slco1a7, Dzip3, Pdia5, Usp15, Azi2, Nip7, Parp14, Numbl, Prpf3, Faap100, Rabggtb, Mpc2, Cfh, Arl6ip4, E2f3,
Ncoa2, Pign, Fgfr1op2, Slc35d2, Ampd2, Slc46a2, Kptn, Pacsin2, Slc35e2, Trib1, Abi1, Pde10a, Cltc, Rundc3a, Bnip3l, Snx18, Fabp9, Cyp2b10, Rnpep, Hsp90b1, Dhx8, Mak16, Zcchc14, Ttc13, Smpdl3a,
Dtx1, Aven, Pigf, Plcxd2, Chuk, Brpf3, Tmem138, Gm6812, Dgat1, Srl, Mrps10, Bscl2, Ap2b1, Zhx1, Kmt2b, Csrnp2, Ypel2, Ywhag, Ccdc32, Bpifb3, Upf2, Gstm5, Mtnd4, Nup153, Gmds,
Pmepa1, Gm10837, Ttyh2, Bclaf1, Nceh1, Nop58, Spocd1, Amt, Nfia, Cep120, Serpind1, Rilp, Sec24a, Acot4, A530016L24Rik, Clmp, Pop1, Kpna6, S100a16, Ubp1, Cwc25, Scnn1g, Srsf2, Eef1akmt3, Slc25a22,
Ern1, Ltf, Rtel1, Uqcrb, Zfp592, Myrf, Rbak, Mphosph9, Stat6, Slc46a3, Armc8, Snx21, Repin1, Tnfsf13, Rtp3, Lrrc66, Cpeb3, Setmar, Cgnl1, Nmrk2, Trav10d, Ppa2, Npepps, Ankrd28, Clec2d,
Alpl, Prcd, Ptbp1, Rfx3, Atp8b2, Polr1c, Tmt1a, Psmb3, Spata31e2, Smg7, Ebp, Chrna4, Kmt5c, Nfatc2ip, Slc22a28, Zfp65, Pafah2, Tekt1, Etfdh, Or52j3, Cmtm4, Cables1, Dlat, Lrrc75a, Rnf145,
Oxsr1, Mre11a, Zfyve1, Cdc123, Fam131a, Hsd17b7, Cyp1a2, Spx, Fcer2a, Dhrs3, Mettl5, Sult1b1, Igsf11, Kremen1, Rnf121, Slc13a2, Potefam1, Marchf6, Ubash3b, Lmo3, Ankhd1, Mpnd, Tm7sf2, Lasp1, C8a,
Rpl26, Abca8a, Urad, Tctn1, Gask1a, Nynrin, Trim29, Elp4, Pip4k2b, Jak1, Zfp618, Ndufa13, Nfic, Rnf114, Pgm1, Pipox, Fis1, Epb41, Calr3, Ssb, Adamts7, Arpc1a, Renbp, Med28, Ccl25,
Rbks, Slc16a5, Marchf5, Washc2, Stxbp5, Ndufa10, Ppif, Drosha, Klk6, Tomm70a, Hnrnpdl, Siah2, Dapk3, Prkag1, Cish, Cop1, Rbck1, Pole2, Nxt2, Strn4, Eloc, Gle1, Txn1, Gdf2, Zzz3,
Usp48, Asl, Glrx5, Fahd1, Mrgpra2b, Hook3, Cryba2, Sephs2, Capns2, Mitf, Acbd6, Csn3, Ccdc141, Amn1, Larp4, Cstl1, Cdk6, Agmo, Pkn2, Mettl1, Tbc1d14, Ank1, Aars1, Ddr1, D16Ertd472e,
H2-Q10, Gemin6, Slc19a1, Dtwd1, Srek1ip1, Trim25, Trim30a, Acaa2, Dpys, Akr1b7, Chtf8, Cilk1, Cyp4f15, Crtc3, Me1, Acox1, Heatr1, Pole, Mocs1, Pom121l2, Myo18a, Tatdn3, Adgra3, Cfhr1, Zbtb16,
Klhdc7a, Arfgap2, Lsg1, Spry1, Mmp19, Fbxw5, Klf3, Rdh16, Cdk8, Vps35l, Mylk, Wdr59, Serpina1a, Gm5134, Rnf7, Gabrb3, Osgep, Sub1, Usp6nl, Ehmt1, Rab29, Tmem141, Hdac1, Met, Cks1b,
Cnbp, Akt2, Iah1, Brix1, Ddx59, Garin1b, Mtnap1, Sfmbt1, Pon2, Tent5d, Timm8b, Emc7, F10, Stat5b, Slc37a4, Wdr17, Pik3cg, Phyh, Prep, Adgrg2, Nudt8, Fads2, Pcdh15, Jmjd4, Cyb561,
Smc5, Ppp1r3b, Tprg1l, Dcaf11, Il2rb, Sorbs3, Trim27, Pus3, Itih3, Xpr1, Hsd17b2, Zwilch, H3c1, Ptprh, Smdt1, Tex13b, Tac2, Macrod1, Npas2, Zfp276, Prpf39, Myl12b, Tex30, Dennd1a, Smad5,
Cyp27a1, Eef1a1, Tipin, Aimp1, Inpp5e, Prdm15, Mgrn1, Tut7, Fga, Usp14, Wfdc3, Evi5l, Msl3l2, Fmo2, Jade1, Dhdh, Gatd1, Apob, Ppa1, Or5b99, Eps8l2, Gimap8, Yif1b, Gtpbp2, Akap13,
Pdcl3, Hspb8, Plin2, Cers2, Chrna2, Cyren, Cyp4a10, Chka, Wdr11, Fmc1, Agmat, Kpna2, Hmgn2, Klra1, Adcy3, Bad, Serpina3k, Wnt5b, Wdr6, Tsc22d4, Trmt9b, Stam2, Emg1, Ajuba, Lrp2bp,
Atf3, Eva1a, Rap1b, Cntrob, Dusp14, Garnl3, Lhx3, Ckap2, Vkorc1, Pabpc1, Cyp51, Rcbtb2, Slc47a1, Ropn1l, Dnal4, Tnnt1, Vwa3b, Gm14403, Litaf, Selenoi, Ifna15, Ddx4, Foxp4, Zfp953, Mthfs,
Inhbe, Necap2, Slx1b, Kdm8, Trappc11, Trim28, Cdc42bpb, Spata6l, Snrnp200, Ammecr1l, Mesd, Hspe1, Ncald, Nt5e, Lyset, Smarcd2, Eef2k, Lrrc40, Slc66a2, Zfand4, Polq, Rnf126, Tapbp, Tmem82, Ttll11,
Yy2, Uqcc3, Selenof, Qsox1, Hmg20b, Ces2a, Mb, Ap1ar, Arhgef26, Ccser1, Tmco6, Rnasel, Syne4, Slc2a9, Terf2, Tenm1, Sdsl, Polr1f, Cd47, Slc27a2, Dynlt1, Hps3, Cfap77, Krt26, Adcy9,
Chchd3, Rida, Armc9, Fermt2, Piga, Plbd1, Mtarc2, Rnmt, Frmpd3, Napepld, Anxa4, Abcg5, Ift27, Dlg4, Gypa, Pcdh1, Card19, Patl1, Brd8, Usp40, Nrip3, Sash1, Smco4, Adcy7, Mink1,
St6galnac3, Vrk2, Gys2, Pafah1b1, Amotl2, Ces1b, Zfp62, Ctps1, Pla2g4f, Cdyl, Bpifb5, Tardbp, Epc1, Csf2ra, Cdk10, Arap2, Smg9, Afg2a, Tmem123, Kcnj15, Arsi, Csf1r, Ppp2r5e, Tbx21, Gbp10,
Twf2, Birc3, Hgd, Sp1, Polr2l, Sh3rf1, Coq6, Nit1, Wdr24, Mzt1, Lekr1, Six4, Sumf2, Pdzd2, Mtres1, Cyp3a13, Mindy3, Sfpq, Insl3, Nf2, Syne3, Exoc6, Slc16a2, Slc22a30, Abcd2,
Cyp4f14, Itga9, Cabyr, Slc9a1, Slitrk2, Wdr5b, Tacc2, Cip2a, Id3, Pgghg, Cipc, Akap1, Sf1, Abhd17b, Nbeal2, Pard3, Slc22a27, Zfp784, Otud7a, AW146154, Mpi, Pkp4, Selenbp1, H1f4, Cycs,
Sack1c, 4930523C07Rik, Nfkbiz, A930033H14Rik, Sptlc2, Ube2c, Dnaaf3, Pla2g4e, Slc38a6, Eml4, Fgfr2, Samd13, Trap1a, Igfbp4, Atic, Rad51c, Ppp1r13l, Pgam5, Nrep, Zfp493, Srsf9, Zfp236, Eef1e1, Sdhd, Il1rn,
Mapk3, Cwc22, Bmp10, Cnnm3, Polg, Lrrcc1, Fam72a, Bnip3, Spsb2, BC025920, Grm8, Fbxo30, Mdfic, Sema4a, Gm20431, Etfa, Pdss2, Gpr108, Trpm5, Tcerg1, Dll1, Ccnd2, Kif2b, Kif22, Rgs17,
Irf2, G3bp2, Apoa1, Zfp943, Inppl1, Utp23, Tead2, Or52e4, Ssbp3, Auts2, Atp6v0e, Dmxl2, Lztr1, Ccny, Fbxo28, Serpina1e, Mrps24, Yipf1, Abca1, Mlst8, Lmna, Ptpn12, Hipk2, Snorc, Rabgef1,
Smad6, Socs6, Cntn4, Optn, Rnf170, Dpf2, Ppm1a, Fam98c, Fam20c, Gm20661, Frmd7, Kbtbd7, Ctsq, Becn1, Rpain, Aox1, Plec, Ikzf3, Afdn, Haspin, Specc1, Rreb1, Ccdc97, Abca14, Gng10,
Gltp, Syncrip, Pou2f2, Tmem14a, Txlnb, Insig2, Colgalt2, Sp140l2, Lrp1, Cyp2d10, Rfx5, Ptp4a2, Zbtb38, Rps15, Cdkl5, Rcn2, Efcc1, Itgb6, Ptbp3, Foxa2, Thoc1, Nexmif, Dguok, Cyp4a12a, Parp2,
Anapc5, Dnajc22, Slc45a3, Tmem185b, Gorasp2, Rell2, Slc9b2, Pdxp, Lipe, Bin1, Crem, Or2t43, Trmt6, Atp13a1, Ranbp10, Tada3, Chmp4c, Clec12a, Tmem9, Il21, Klhdc4, Creb3l3, Gstm7, Slc35e4, Myh14,
Efnb1, Mgll, Acad10, Septin9, Kcnmb4, Cldn2, Pptc7, Filip1, Rcan1, Nacc2, Fance, Lamb3, Zfp719, Stimate, Stk40, Gm11437, Gnat2, Gjb1, Trim23, Mcl1, Arl5a, Carinh, Gjb2, Gm21974, Mfsd2b,
Ccl9, Aptx, Ttyh1, Ube2m, Papss2, Pkd2l2, Mif4gd, Akap7, Slc35e1, Lrch4, Snrpb, Nkiras2, Spryd3, Arsa, Vars2, Bola2, Ugt2b34, R3hdm1, Nrros, Phf21a, Plekho2, Psip1, Tmem171, Lama2, Rapgef2,
Slc25a46, Prdx6, Irag1, Rfx7, Ptchd4, Btbd18, Ipo4, Zfp647, Fbxl20, Nsd2, Orai1, Chmp1b2, Micu1, Pdp2, Coa7, Gbp8, Slc5a6, Sgms1, Ap3m1, Notch1, Rdh5, Zfp326, Picalm, Wdr4, Ccndbp1,
Prdm8, Plin5, Enox2, Cd9, Foxp2, Lias, 9330159F19Rik, Ccdc87, Chd3, Mbnl1, Sult1a1, Stard10, Fbxw19, Adamts6, Rnf133, Mzf1, Ndufs2, Wdr45b, Rab1a, Elovl6, Fbp1, Rad21, Enpp1, Dock7, Extl1,
Atosa, Gtpbp10, Neu1, Isy1, Prkrip1, Avpr1b, Or10ak16, Depdc7, Fezf1, Ceacam1, Tmprss6, Med12, Frk, Pax6, Cebpa, Cpn2, Sucnr1, Galnt11, Gm42791, Gadd45g, Ranbp9, Cry2, Dpy19l1, Eif5, Hic2,
Med24, Gbp11, Ca6, Zbtb25, Klkb1, Oas2, Arhgef16, Osgin2, Atp5f1d, Gabarapl1, Zfp639, Prdm10, Unc45b, Ing2, Chkb, Uchl4, Onecut2, Gpcpd1, Gnb4, Cacng3, Grin3b, Per1, Rragd, Ttc9c, Lrrc51,
Mrc2, Tfe3, Itgb3bp, Ugt2b36, Snx15, Pla1a, Kctd11, Med8, As3mt, Yipf3, Arhgap22, Ldlrad4, Armh1, Ramacl, Mecr, Samhd1, Gm10295, Gchfr, Calm3, Grm6, Abhd14b, Uqcc5, Kri1, Ikbkb, Angptl8,
Nsd3, Skint6, Cfi, Prkce, Ubxn10, St3gal4, Lima1, Tor3a, Nr0b2, Tmt1b, Spop, Zfp292, Rbm6, Ythdf3, Gsta1, Cr1l, Zfp764l1, Usp33, Or51h7, Cdk14, Zfp82, Pcdhga9, Myo1b, Armc12, Ctsa,
Ndufb8, Lsr, Mtap, Dnmt3a, Sh3bp5, Tcirg1, Tomm20, Neu2, Kcnn2, Kxd1, Pced1b, Cyp2c23, Ifng, Limk1, Cacnb4, Lcmt2, Ugt1a6b, Rassf3, Tbc1d1, Znrf2, Pigw, Phgdh, Fgf5, Dusp1, S100a10,
Slc10a1, Sgf29, Vcan, Cst11, Mrps5, Cntrl, Per3, Abcc6, Slco2b1, Skic3, Ifitm10, Lysmd3, Rnft1, Tnfaip6, Lrguk, Rrn3, Homer2, Sypl1, Radx, Slc10a2, Fryl
